Organism: Homo sapiens
Source: Human Phenotype Ontology gene annotations

Genes with this phenotype in their diseases (1):
- BAIAP2 (BAR/IMD domain containing adaptor protein 2): developmental and epileptic encephalopathy 120 (OMIM:621468, 1/6)

Phenotype: Pituitary gland cyst
A fluid-filled sacs that develop on or near the pituitary gland.
Identifier: HP:0410278
Synonyms: Cyst of the pituitary gland
Parent terms: is a Intracranial cystic lesion
